Curated Gene Ontology annotations of one organism
Evidence codes: ISS sequence or structural similarity

GTPase activity (molecular function, GO:0003924)
- L (RNA-directed RNA polymerase L): enables, ISS

host cell cytoplasm (cellular component, GO:0030430)
- L: located in, ISS

Organism: Snakehead rhabdovirus
